EPOTHILONE D
Homo sapiens, Probes & Drugs

Targets (15):
- TUBA1A (tubulin alpha 1a): stabiliser; drug target
- TUBA1B (tubulin alpha 1b): stabiliser; drug target
- TUBA1C (tubulin alpha 1c): stabiliser; drug target
- TUBA3C (tubulin alpha 3c): stabiliser; drug target
- TUBA3E (tubulin alpha 3e): stabiliser; drug target
- TUBA4A (tubulin alpha 4a): stabiliser; drug target
- TUBB (tubulin beta class I): stabiliser; drug target
- TUBB1 (tubulin beta 1 class VI): stabiliser; drug target
- TUBB2A (tubulin beta 2A class IIa): stabiliser; drug target
- TUBB2B (tubulin beta 2B class IIb): stabiliser; drug target
- TUBB3 (tubulin beta 3 class III): stabiliser; drug target
- TUBB4A (tubulin beta 4A class IVa): stabiliser; drug target
- TUBB4B (tubulin beta 4B class IVb): stabiliser; drug target
- TUBB6 (tubulin beta 6 class V): stabiliser; drug target
- TUBB8 (tubulin beta 8 class VIII): stabiliser; drug target
